Organism: Mus musculus
Source: Gene Ontology annotations
Aspect: biological process
Evidence codes: IEA electronic annotation; ISO sequence orthology

Genes annotated directly (1):
- Acvr1 (activin A receptor, type 1): involved in, IEA; ISO

GO term: endocardial cushion cell fate commitment
The commitment of a cell to an endocardial cushion cell fate and its capacity to differentiate into an endocardial cushion cell.
Identifier: GO:0061445
Parent terms: is a endocardial cell fate commitment; part of endocardial cushion cell differentiation
